endoplasmic reticulum membrane
Homo sapiens, Harmonizome dataset GO Cellular Component Annotations 2025

The lipid bilayer surrounding the endoplasmic reticulum. (Gene Ontology, GO_0005789)

Link: http://amigo.geneontology.org/amigo/term/GO:0005789
Set type: cellular component
Association: gene-cellular component associations from curated gene annotations
Measurement: association by literature curation

Genes (873):
RDH16 RNASE1 ALG5 PDIA6 NFE2L1 GHITM RYR3 GORASP2 PMEL ZDHHC9 ARV1 RRBP1 SERINC1 SFTPD VTI1A TMEM67 EXTL2 MOGS MBOAT7 SLC51A RYR2 B3GAT1 TRIM13 PIGT LPCAT4
VPS13C LMAN1 TMED2 AGMO SLC37A3 XK TMBIM4 MYRF LPIN1 VPS13A SLC35B4 TBC1D20 RAB6A CYP1B1 SLC37A1 CASQ1 DGAT1 TMEM14A ZFYVE27 PNPLA6 TM7SF2 SPCS2 HSD11B2 CFAP73 REEP4
SPCS3 PIGW ICMT UFL1 CALU ATP13A1 BAX DGAT2L6 CYP2B6 DOLK HACD4 JPH3 CYP2R1 DHRS3 NECAB3 CYB5A SLC27A6 SCD SBF1 PIGB AMFR JPH2 DMPK STX17 GPAT4
CYP2C18 TUSC3 PIGK DNAJA1 ERO1A CHEK2 GRIN3A DDRGK1 SVIP RHBDF2 IRAG1 SELENOS AGPAT1 XBP1 HSD3B1 PLA2G4A CYP8B1 APOO TEX261 HLA-G SEC16A SIK2 VAMP7 SARAF RNF121
SGMS2 ITPR3 CNIH3 JPH1 VDAC2 EMC4 RNF5 SOAT1 PNPLA8 DPM1 CASQ2 KCNK12 RNF185 MBOAT1 FMN2 HSD3B2 CHPT1 CCDC47 BCAP29 UBA5 ARCN1 DAD1 EXTL1 ATP6AP2 CTAGE8
CYP2A6 TRAM2 PRKCSH PTGIS XXYLT1 UBE2Z TLR9 ESYT2 EMC2 RTN4 FREY1 HLA-DQB2 HACD3 FAXDC2 CDK1 ELOVL4 PLOD1 SEC23A CDK5RAP3 PTGS1 RETREG1 SLC8A3 CYP21A2 AGPAT5 GGCX
STT3B EMC1 RDH5 TMTC2 MOGAT2 CISD2 HACD2 CLN3 PIGV PLD2 PIGX OCA2 UBE2J2 NUS1 ABHD12 RNF183 SEC13 TMED7 OSBPL6 PLPP6 NCLN ZDHHC1 TMEM86B SLC30A7 HLA-DRB4
LNPK VKORC1 TMEM260 ANKS4B DNM1L ABCD4 PNPLA2 TMBIM6 HLA-F WFS1 MGST3 ACER1 IKBIP TLR7 GBA2 SELENON PON3 CYP26C1 REEP1 ACSL1 HPD NOX4 GRIN2A GRAMD2A PLP2
USP19 BSCL2 STARD3 STEEP1 CNIH4 SFTPA2 GRAMD1B FZD9 CYB5R4 CYP51A1 SPPL3 CEPT1 UGT1A4 ALG1 ZDHHC20 HLA-B HLA-DPA1 FLVCR2 CERS1 ZFYVE1 RAB3GAP1 ADGRG6 PNPLA3 NOTCH4 FKBP1A
RAC2 CDC42 CYP2E1 TRAM1 GALNT2 ACSL4 FMN1 CD74 SFTPB ITPR1 MARCHF6 DPM2 TMEM170A SELENOI CDIPT CYP39A1 ULK1 SPPL2A SC5D TMEM178A GRM6 TAB1 RYR1 ATP13A4 DIO2
BCL11B RTN1 CTDNEP1 ALG10B TMEM33 ATG9B MMP1 UBQLN4 DHCR7 CERS6 VMP1 ATF6 RNF133 SH3D19 DEGS1 HAS2 HLA-A CYB5R2 COPB2 UGT1A3 CYB5R1 ALG6 CYP4F11 SLC26A9 CYB5R3
SGMS1 BNIP1 CYP3A4 MOGAT3 SEC14L3 RAB18 LOC107985101 DHDDS LMF2 GUCY2D GRAMD1C HPN WLS TOR1A RPN1 FITM1 GPAT3 DNAJB2 ATG9A UBA52 CD4 STT3A BFAR ERLIN2 PIGC
SLC39A13 PON1 HMGCR CYP4F3 MGLL CYP4F22 ZDHHC2 PLA2G4C PLD4 DHRS9 STIM1 TRDN SERP1 UBIAD1 GPRIN1 BCL2 TMX2 TMEM258 FITM2 PNKD MYRFL HERPUD1 SCAP MARCHF1 MBOAT2
STARD3NL DHCR24 TMEM208 SLC37A4 SEC31A SACM1L CYP2U1 ACSL5 EXTL3 SCD5 NDRG4 CYB5B TECR RPS27A ERGIC1 MTDH EPHX1 CNIH2 SAR1B PROS1 OSTC GDPD1 PYURF VKORC1L1 DNAJB14
TAPT1 CYP2F1 COPZ2 SRD5A3 YIF1A TEX264 ACSL6 LOC107987479 HSD17B3 BSG SPTLC2 RNF144A UBB RHOG DCSTAMP SEC24A SRI UGT1A1 CYP2J2 MSMO1 CDKAL1 SEC61B PEX16 PLOD3 RNF103
PANX3 ALG12 GRAMD1A SCARB2 EMC6 ELOVL2 SPTLC3 PIGU CERS3 RHBDF1 ABHD4 CYP3A43 UGT2B17 RHBDD1 FICD SLC30A5 TRAM1L1 GNAI3 EMC3 ATP2A2 HLA-DRB5 PTGES FADS2 SLC17A3 CYP46A1
DERL3 ABCD1 MGST2 HLA-DQA1 ABCA1 RDH11 CYP19A1 PSENEN ALG3 COPG1 DNAJB12 CYBB CTAGE6 NEU4 TMEM86A ATP2A1 UBC NSDHL PIGP VCP ALG8 SURF4 SLC36A2 FMO4 ATL3
PIGF RAB10 LMAN1L FMO1 ADPGK HSD17B7 POMGNT2 CANX CYP4B1 NOTCH2 TMEM174 SEC11C ALG2 COPZ1 ZC3H12A ATG14 CYP1A2 MLANA COPB1 PLCD4 TMCO1 CHERP SRD5A1 EIF2AK3 DERL1
SGPP1 KDELR1 RTN2 IZUMO1 DDOST RHOA FDFT1 NCEH1 NCOA3 SLC27A1 PAFAH2 GDPD3 ATG13 PIGZ CYP7B1 REEP2 SLC16A11 SLC18A1 GET1 HSP90B1 HTRA2 RB1CC1 ZMPSTE24 CIDEB MCFD2
EEF1A2 AUP1 UGT1A10 FKBP1C TMEM68 LPCAT1 LRIT1 SLC27A3 AADAC GRIN2C PIGS RETSAT PITPNB DNAJB9 RFT1 KDELR2 PIGA ARL6IP1 SLC27A5 NOTCH1 OSBP WDR81 HLA-DQA2 SPTSSA NOTCH3
HLA-DRA HRAS EMC8 EXT1 MMGT1 UGT1A8 JAGN1 EMC9 PDIA5 IRGM EDEM1 CYP2W1 RHOC MYORG HSD17B2 SPTSSB ATP2A3 PCYT1B UGT2B15 SRD5A2 SPCS1 KDSR OST4 PLA2G2A MRLN
PI4K2B PCYT2 HLA-DRB3 HM13 TMEM129 REEP3 MUSK LMAN2 BNIP3 VMA21 DPM3 GALNT1 STING1 GRIN2B MOXD1 JPH4 PGAP2 HHAT ELOVL5 ALG14 RCE1 ESYT3 MAP3K7 ITPR2 MBOAT4
CYP2C8 TREX1 CYP26B1 TLR8 NOX5 FMO3 AHCYL1 UGT1A6 SPINK5 WASL APOL2 DPY19L4 SDR16C5 LPGAT1 MAGT1 SFTPC PPP1R15A DHRS7C TMX3 CYP4V2 PEMT GPAA1 YIF1B RSAD2 AGPAT4
TTYH1 COPA CYP3A7-CYP3A51P DHRS4 TMEM39B RAB3GAP2 LMBRD1 CYP7A1 G6PC2 MCTP1 MOGAT1 ERLIN1 ATL2 ALG9 VTI1B CALR3 CNIH1 BCAP31 DEGS2 POMT1 RPE65 GJA1 LMBR1 CD59 SEC11A
SEC22B SPPL2B SLC9A7 PLD3 CYP2A13 PLOD2 LTC4S FA2H ATXN3 CYP26A1 SPTLC1 MPDU1 CYP2S1 SMPD4 CYP2C9 CERS2 TM6SF2 TM4SF20 FKBP1B SLC35D1 FTCD PIGQ KCNK16 TMEM147 CREB3L3
ANXA7 TMEM94 SLC33A1 AGPAT2 MGST1 STX5 GOSR2 NOS1AP ABCB9 HSPA5 NOMO3 DGAT2 BOK SEL1L2 TKT POFUT2 PCYT1A SAMD8 GET3 TMED10 NAT8 HSD3B7 ABHD12B PLN PTDSS1
RHBDD2 KTN1 CPT1C HMOX2 CLPTM1L PTPN1 PDZD8 LRRC8E AGPAT3 SGPL1 OS9 PGAP1 ALG13 CAMLG PTGS2 RPN2 RNF139 NCSTN SSR1 PEDS1 LDAF1 G6PC3 UGT8 EMC7 ELOVL1
ALDH3A2 TMEM38B ORMDL1 HSD11B1 G6PC1 UBA1 CERT1 UBXN8 DTNBP1 ELOVL3 ASPH RNF175 SREBF2 PIGM SPPL2C THADA GRIN2D PDGFRA DNAJC18 TMEM238L SYVN1 FZD6 PTDSS2 NOMO1 APH1A
RNF26 CYP4F8 PIGG LPIN2 CALR PIGL CTAGE15 ANKLE2 LOC122513141 UGT1A7 TMED3 SREBF1 DNAJC16 CLSTN3 CYB5R5 GPSM1 SLC27A4 GRIA1 TMPRSS3 AREG MARCHF5 TPTE2 PTGDS SRPRA LPCAT2
IRAG2 HLA-DRB1 VAPB SEC24B TMED9 LRAT ACSL3 LPCAT3 RNF180 STRIT1 SOAT2 ATF6B NOMO2 HLA-E TMX1 UGT2B7 POMT2 PIGN SEC61A1 FOLR2 RDH14 SGPP2 CLCC1 LMBR1L CREB3L4
INSIG1 APOB STS CAV1 ESYT1 ABCB6 SLC39A7 CDS2 UBE2J1 MOSPD2 AWAT2 PIGY SELENOK TMEM109 PGAP3 ERP44 MIA3 SLN GJB1 SRXN1 SQLE VRK2 PORCN OTULINL KLHL41
AWAT1 TMEM39A MLEC SMIM30 ZNRF4 PRKD2 PIGO SEC14L2 LCLAT1 HSD17B12 TMEM41B STX18 INSIG2 CYP4Z1 USP17L2 TBXAS1 CYP17A1 SLC35B1 PREB DOLPP1 RTN3 TBL2 CYP4F2 GJD3 ERO1B
DNAJC25 SLC35B2 RNF186 LBR NRAS CYBA SLC35B3 STIMATE ELOVL7 DERL2 CH25H CLCN4 CERS4 KDELR3 ELOVL6 SEC24C DPAGT1 HMOX1 MBLAC2 SLC37A2 CYP4A11 SEC24D UNC93B1 ERN1 CTAGE9
B3GLCT HLA-C IER3IP1 SLC27A2 POMK LMAN2L SFTPA1 DPY19L1 CFTR PPM1L ATG101 RAB1B CYP4F12 WDR83OS SRPRB TYRO3 CYP1A1 TAPBP SEL1L LMF1 MACO1 TLR3 COPG2 SELENOT LPIN3
PIGH CYP3A5 SLC35G1 VAPA CYP2C19 EMC10 CTAGE1 ERGIC3 RDH10 COPE UGT1A9 ALG11 APH1B HFE HACD1 HACL2 B3GALNT2 TMEM38A PLAUR TGFA ACER3 DPY19L3 DHRS7
